# regulation of actin filament polymerization

Organism: Canis lupus familiaris
Source: Gene Ontology annotations
Aspect: biological process
Evidence codes: IBA biological aspect of ancestor; IEA electronic annotation

Any process that modulates the frequency, rate or extent of the assembly of actin filaments by the addition of actin monomers to a filament.

Genes annotated directly: involved in, IBA; IEA (18):
- ARHGAP28 (Rho GTPase activating protein 28)
- CTTN (cortactin)
- A0A8I3N0P9
- FCHSD1 (FCH and double SH3 domains 1)
- A0A8I3RRG9
- A0A8I3P6S3
- A0A8I3NXL7
- FCHSD2 (FCH and double SH3 domains 2)
- HCLS1 (hematopoietic cell-specific Lyn substrate 1)
- ABITRAM (actin binding transcription modulator)
- PLEKHG2 (pleckstrin homology and RhoGEF domain containing G2)
- PFN2 (profilin 2)
- HAX1 (HCLS1 associated protein X-1)
- PFN1 (profilin 1)
- PFN3 (profilin 3)
- LOC106558389 (profilin-1-like)
- COTL1 (coactosin like F-actin binding protein 1)
- ARHGAP18 (Rho GTPase activating protein 18)

Genes annotated directly: involved in, IEA (14):
A0A8I3NQG6, A0A8I3PNN9, ARPC5, ARPC5L, BAIAP2L1, CYFIP1, CYFIP2, CYRIA, CYRIB, DBNL, ESAM, GBA2, LATS1, RASA1

Further genes annotated to more specific terms (62):
- BAIAP2 (BAR/IMD domain containing adaptor protein 2)
- PYCARD (PYD and CARD domain containing)
- SSH3 (slingshot protein phosphatase 3)
- CAPZA2 (capping actin protein of muscle Z-line subunit alpha 2)
- FER (FER tyrosine kinase)
- VIL1 (villin 1)
- SNX9 (sorting nexin 9)
- NCK2 (NCK adaptor protein 2)
- NCK1 (NCK adaptor protein 1)
- KANK3 (KN motif and ankyrin repeat domains 3)
- CDC42EP2 (CDC42 effector protein 2)
- PTK2B (protein tyrosine kinase 2 beta)
- VILL (villin like)
- LMOD3 (leiomodin 3)
- SPTB (spectrin beta, erythrocytic)
- TWF1 (twinfilin actin binding protein 1)
- ADD3 (adducin 3)
- CAPG (capping actin protein, gelsolin like)
- ADD2 (adducin 2)
- SVIL (supervillin)
- TMOD1 (tropomodulin 1)
- NCKAP1 (NCK associated protein 1)
- MYADM (myeloid associated differentiation marker)
- KANK4 (KN motif and ankyrin repeat domains 4)
- SSH2 (slingshot protein phosphatase 2)
- CCL26 (C-C motif chemokine ligand 26)
- HIP1R (huntingtin interacting protein 1 related)
- SSH1 (slingshot protein phosphatase 1)
- SCIN (scinderin)
- SPTBN2 (spectrin beta, non-erythrocytic 2)
- LOC612266 (F-actin-capping protein subunit alpha-1-like)
- CDC42EP4 (CDC42 effector protein 4)
- VASP (vasodilator stimulated phosphoprotein)
- TMOD3 (tropomodulin 3)
- CDC42EP3 (CDC42 effector protein 3)
- CDC42EP5 (CDC42 effector protein 5)
- CARMIL1 (capping protein regulator and myosin 1 linker 1)
- PRKCE (protein kinase C epsilon)
- MTPN (myotrophin)
- ALOX15 (arachidonate 15-lipoxygenase)
- CSF3 (colony stimulating factor 3)
- KANK2 (KN motif and ankyrin repeat domains 2)
- TMOD4 (tropomodulin 4)
- LMOD1 (leiomodin 1)
- ARFGEF1 (ADP ribosylation factor guanine nucleotide exchange factor 1)
- CAPZB (capping actin protein of muscle Z-line subunit beta)
- FLII (FLII actin remodeling protein)
- BAIAP2L2 (BAR/IMD domain containing adaptor protein 2 like 2)
- SPTBN1 (spectrin beta, non-erythrocytic 1)
- ADD1 (adducin 1)
- TWF2 (twinfilin actin binding protein 2)
- KANK1 (KN motif and ankyrin repeat domains 1)
- AVIL (advillin)
- EVL (Enah/Vasp-like)
- PRKCD (protein kinase C delta)
- GSN (gelsolin)
- A0A8I3RV69
- CDC42EP1 (CDC42 effector protein 1)
- CRACD (capping protein inhibiting regulator of actin dynamics)
- CAPZA3 (capping actin protein of muscle Z-line subunit alpha 3)
- LMOD2 (leiomodin 2)
- CCL21 (C-C motif chemokine ligand 21)

Identifier: GO:0030833
Synonyms: regulation of actin polymerization
Parent terms: is a regulation of actin polymerization or depolymerization; is a regulation of protein polymerization
Regulates: regulates actin filament polymerization
Child terms with annotated genes: negative regulation of actin filament polymerization (37); positive regulation of actin filament polymerization (30); regulation of barbed-end actin filament capping (3)
